Relations of Homo sapiens GCC2 in curated interaction databases, through Pathway Commons

GCC2 interacts with AATK (IntAct/BioGRID) [PMID 35384245]; ACE2 (BioGRID) [PMID 34709727]; ADCYAP1 (IntAct/BioGRID) [PMID 26186194, 28514442, 33961781]; AFDN (BioGRID) [PMID 34079125]; AIMP1 (IntAct/BioGRID) [PMID 28514442]; ANAPC2 (BioGRID) [PMID 34079125]; ANKFY1 (BioGRID) [PMID 34079125]; AP2B1 (BioGRID) [PMID 34079125]; ARL1 (IntAct/BioGRID) [PMID 12972563, 18243103, 35844135]; ARL4A (BioGRID) [PMID 22159419]; ATG12 (BioGRID) [PMID 34079125]; ATG16L1 (BioGRID) [PMID 37689310]; B3GAT1 (BioGRID) [PMID 34079125]; BCAS2 (BioGRID) [PMID 33961781]; BET1 (IntAct/BioGRID) [PMID 29568061]; BRK1 (BioGRID) [PMID 33961781]; BSG (BioGRID) [PMID 34709727]; CAMK2D (IntAct/BioGRID) [PMID 32707033]; CBY2 (BioGRID) [PMID 33961781]; CCDC107 (IntAct/BioGRID) [PMID 28514442, 33961781]; CCDC136 (IntAct/BioGRID) [PMID 28514442, 33961781]; CDC5L (IntAct) [PMID 31413325]; CFTR (IntAct) [PMID 36012204]; CLASP1 (BioGRID) [PMID 26344197, 35271311]; CLASP2 (BioGRID) [PMID 35271311].
GCC2 interacts with CTSL (BioGRID) [PMID 34709727]; CUL3 (BioGRID) [PMID 35563538]; DCTN2 (BioGRID) [PMID 34079125]; DHX16 (BioGRID) [PMID 22939629]; DPP4 (BioGRID) [PMID 34709727]; EBAG9 (BioGRID) [PMID 34079125]; ELOVL5 (BioGRID) [PMID 34079125]; ESR2 (IntAct) [PMID 21182203]; EXOC3 (IntAct/BioGRID) [PMID 28514442, 33961781]; FBXW8 (BioGRID) [PMID 31343991]; FURIN (BioGRID) [PMID 34709727]; GJA1 (BioGRID) [PMID 34079125]; GJD3 (BioGRID) [PMID 34079125]; GOLGA1 (BioGRID) [PMID 34079125]; GORASP1 (BioGRID) [PMID 34079125]; HDAC1 (BioGRID) [PMID 34709266]; HERC2 (BioGRID) [PMID 25476789]; HINT3 (BioGRID) [PMID 33961781]; HNRNPL (BioGRID) [PMID 28611215]; HSD3B7 (BioGRID) [PMID 34079125]; IFITM1 (BioGRID) [PMID 34709727]; IFITM3 (BioGRID) [PMID 34709727]; KDM1A (BioGRID) [PMID 34079125, 34709266]; KDR (IntAct/BioGRID) [PMID 35384245]; KIFAP3 (IntAct/BioGRID) [PMID 26496610].
GCC2 interacts with KRT19 (BioGRID) [PMID 34079125]; KXD1 (BioGRID) [PMID 33961781]; LAMP2 (BioGRID) [PMID 34079125]; LAMP3 (BioGRID) [PMID 34079125]; LAMTOR1 (BioGRID) [PMID 34079125]; LCK (BioGRID) [PMID 34079125]; LMNB1 (BioGRID) [PMID 35271311]; MAPK1 (IntAct/BioGRID) [PMID 31980649, 33961781]; MAPRE1 (BioGRID) [PMID 35271311]; MLLT6 (IntAct/BioGRID) [PMID 28514442, 33961781]; MRE11 (BioGRID) [PMID 26344197]; NDC80 (BioGRID) [PMID 34079125]; NR3C1 (BioGRID) [PMID 31182584]; NRP1 (BioGRID) [PMID 34709727]; NUP155 (BioGRID) [PMID 34079125]; PCM1 (BioGRID) [PMID 34079125]; PDIA4 (BioGRID) [PMID 35831314]; PEX14 (BioGRID) [PMID 34079125]; PFN1 (BioGRID) [PMID 34079125]; PHF21A (BioGRID) [PMID 34709266]; PKD2 (IntAct/BioGRID) [PMID 27173435]; PMF1 (IntAct/BioGRID) [PMID 28514442, 33961781]; POLR1D (BioGRID) [PMID 35271311]; PSMB1 (BioGRID) [PMID 35271311]; PSMC5 (IntAct/BioGRID) [PMID 28514442, 33961781].
GCC2 interacts with PSMD13 (BioGRID) [PMID 35271311]; PSMD2 (BioGRID) [PMID 35271311]; PXN (BioGRID) [PMID 34079125]; RAB11A (BioGRID) [PMID 34079125]; RAB2A (BioGRID) [PMID 34079125]; RAB4A (BioGRID) [PMID 34079125]; RAB5C (BioGRID) [PMID 34079125]; RAB6A (IntAct) [PMID 18243103]; RAB9A (BioGRID) [PMID 34079125]; RAD23A (BioGRID) [PMID 19013454]; RCOR1 (BioGRID) [PMID 34709266]; RET (BioGRID) [PMID 34079125]; RNF31 (BioGRID) [PMID 27545878]; RPN1 (IntAct/BioGRID) [PMID 30021884]; SEPTIN10 (BioGRID) [PMID 34079125]; SNU13 (BioGRID) [PMID 26344197]; SPC25 (BioGRID) [PMID 26186194]; SPOP (BioGRID) [PMID 28805822]; SRPK2 (BioGRID) [PMID 26167880]; SSC5D (IntAct/BioGRID) [PMID 28514442, 33961781]; STK38L (IntAct) [PMID 30108113]; STX6 (BioGRID) [PMID 34079125]; SYNC (IntAct/BioGRID) [PMID 28514442, 33961781]; TCP10L (IntAct/BioGRID) [PMID 28514442, 33961781]; TFPT (BioGRID) [PMID 33961781].
GCC2 interacts with TGOLN2 (IntAct/BioGRID) [PMID 29568061]; TLE2 (BioGRID) [PMID 37689310]; TMOD1 (BioGRID) [PMID 34079125]; TMT1A (BioGRID) [PMID 34079125]; TRIM67 (BioGRID) [PMID 36215168]; TTC4 (IntAct/BioGRID) [PMID 26186194, 28514442, 33961781]; TUBA1A (IntAct) [PMID 27291054]; TUBA1B (BioGRID) [PMID 35271311]; TUBA4A (BioGRID) [PMID 34079125]; TUBB3 (IntAct) [PMID 27291054]; TUBB4B (BioGRID) [PMID 35271311]; UFL1 (BioGRID) [PMID 32807901]; WASHC3 (IntAct/BioGRID) [PMID 28514442, 33961781]; WHAMMP3 (BioGRID) [PMID 33961781]; YWHAB (BioGRID) [PMID 35271311]; YWHAE (BioGRID) [PMID 35271311]; YWHAG (BioGRID) [PMID 35271311]; YWHAZ (BioGRID) [PMID 35271311]; ZFPL1 (BioGRID) [PMID 34079125]; ZRANB1 (IntAct/BioGRID) [PMID 19615732, 33853758, 35944360].